Organism: Homo sapiens
Source: miEAA, NPInter mature

microRNAs (7):
hsa-miR-429, hsa-miR-199a-5p, hsa-miR-200b-5p, hsa-miR-200c-3p, hsa-miR-199b-5p, hsa-miR-186-3p, hsa-miR-4295

microRNA set: NONHSAG007066
